Hyperlysinemia I, Familial
Rattus norvegicus, PathWhiz, Enrichment Map gene sets

Identifier: PW000503
Note: members projected from human orthologs

Genes (13):
Aadat, Aass, Acat1, Aldh7a1, Dhtkd1, Dld, Dlst, Echs1, Gcdh, Hadh, Pipox, Slc25a2, Slc7a2
